Organism: Rattus norvegicus
Source: Rat Genome Database disease ontology annotations
Evidence codes: ISO sequence orthology

Genes annotated directly (1):
- Rbm10 (RNA binding motif protein 10): ISO from CTD; ISO from OMIM; ISO from ClinVar PMID:20451169

Disease: TARP syndrome
A syndrome characterized by talipes equinovarus, atrial septal defect, Robin sequence (micrognathia, cleft palate, and glossoptosis), and persistent left superior vena cava typically resulting in late prenatal or early postnatal mortality that has material basis in hemizygous mutation in the RBM10 gene on chromosome Xp11.3.
Identifier: DOID:0111780
Synonyms: Pierre Robin sequence-congenital heart defect-talipes syndrome; Pierre Robin syndrome-congenital heart defect-talipes syndrome; Pierre Robin syndrome with congenital heart malformation and clubfoot; RBM10-RELATED CONDITION; talipes equinovarus, atrial septal defect, Robin sequence, and persistence of left superior vena cava; talipes equinovarus-atrial septal defect-Robin sequence-persistence of the left superior vena cava syndrome
Parent terms: is a X-linked monogenic disease; is a clubfoot; is a congenital heart disease; is a Weissenbacher-Zweymuller syndrome
